# Z1.ppa

Organism: Caenorhabditis elegans
Source: Alliance of Genome Resources curated wild-type expression

post-embryonic cell of pedigree Z1.ppa

Genes expressed here (3):
- lin-12 (lin-12/Notch intracellular domain): (Nematoda Life Stage, in situ reporter) PMID:8647389
- hlh-2 (Helix-loop-helix protein hlh-2): (Nematoda Life Stage, in situ reporter) PMID:26159995; (Nematoda Life Stage, in situ reporter) PMID:14701877
- nhr-67 (Nuclear hormone receptor family member nhr-67): (Nematoda Life Stage, in situ reporter) PMID:21718694

Identifier: WBbt:0007628
Parent terms: is a Z1.ppx/Z4.aax
